Organism: Homo sapiens
Source: Enrichr library Rummagene signatures
Set type: gene sets mined from supplementary tables of open-access papers
Resource: https://rummagene.com/

Labelled down (20):
- AKAP12 (A-kinase anchoring protein 12)
- ANGPTL4 (angiopoietin like 4)
- CDK5R1 (cyclin dependent kinase 5 regulatory subunit 1)
- CYCS (cytochrome c, somatic)
- DYRK2 (dual specificity tyrosine phosphorylation regulated kinase 2)
- FERMT2 (FERM domain containing kindlin 2)
- FGF5 (fibroblast growth factor 5)
- FUT4 (fucosyltransferase 4)
- GBP1 (guanylate binding protein 1)
- GBP2 (guanylate binding protein 2)
- GBP3 (guanylate binding protein 3)
- ID1 (inhibitor of DNA binding 1)
- ING3 (inhibitor of growth family member 3)
- RTKN (rhotekin)
- SKIL (SKI like proto-oncogene)
- SMURF2 (SMAD specific E3 ubiquitin protein ligase 2)
- SOX7 (SRY-box transcription factor 7)
- TAF5L (TATA-box binding protein associated factor 5 like)
- THBD (thrombomodulin)
- TMCC3 (transmembrane and coiled-coil domain family 3)

Gene set: PMC2527015-1471-2407-8-229-S1.xls-2h down-Gene Symbol
Study: PMC2527015
